Relations of Homo sapiens G6PC1 in curated interaction databases, through Pathway Commons

G6PC1 interacts with CDH16 (IntAct/BioGRID) [PMID 21988832]; FOXO1 (HPRD) [PMID 11672436]; HNF4A (BIND) [PMID 14988562]; NSL1 (IntAct/BioGRID) [PMID 21988832]; ONECUT1 (BIND) [PMID 14988562]; RNF11 (IntAct) [PMID 32814053]; SNX13 (IntAct/BioGRID) [PMID 21988832]; WFS1 (IntAct) [PMID 32814053].